Organism: Mus musculus
Source: Alliance of Genome Resources disease annotations
Evidence codes: IEA electronic annotation; TAS traceable author statement

Associated genes (1):
- Ercc3 (excision repair cross-complementing rodent repair deficiency, complementation group 3): implicated, TAS (Ercc3<tm2Jhjh>) PMID:19114557 | implicated via orthology, IEA based on ERCC3 (Hsa)

Disease: xeroderma pigmentosum group B
A xeroderma pigmentosum characterized by that has material basis in mutation in the ERCC3 gene on chromosome 2q14.
Identifier: DOID:0110850
Synonyms: xeroderma pigmentosum, complementation group B; XPB; XPBC
Parent terms: is a xeroderma pigmentosum
